GO term: NAD+ biosynthetic process via the salvage pathway
Species: Mus musculus
Database: Gene Ontology annotations
Description: The chemical reactions and pathways resulting in the formation of nicotinamide-adenine dinucleotide (NAD+) from vitamin B3 derivatives (including nicotinic acid (NA) and nicotinamide (NAM)), beta-nicotinamide D-ribonucleotide (NMN), nicotinamide riboside (NR) or nicotinate riboside (NAR), without de novo synthesis.
Identifier: GO:0034355
Synonyms: NAD biosynthetic process via the salvage pathway; NAD salvage; NAD salvage pathway
Parent terms: is a NAD+ biosynthetic process; is a pyridine nucleotide salvage; is a purine nucleotide salvage
Aspect: biological process
Evidence codes: IBA biological aspect of ancestor; IDA direct assay; IEA electronic annotation; IGI genetic interaction; IMP mutant phenotype; ISO sequence orthology

Genes annotated directly (10):
- Nadsyn1 (NAD synthetase 1): involved in, IMP PMID:38357931
- Nampt (nicotinamide phosphoribosyltransferase): involved in, IDA PMID:15381699; IMP PMID:31553812
- Naprt (nicotinate phosphoribosyltransferase): involved in, IMP PMID:34799586; IBA; IEA; ISO
- Nmnat1 (nicotinamide nucleotide adenylyltransferase 1): involved in, IDA PMID:15381699; IBA
- Nmnat2 (nicotinamide nucleotide adenylyltransferase 2): involved in, IMP PMID:30909324; IGI with Nampt PMID:34403688; IMP PMID:38282024; IBA
- Nmnat3 (nicotinamide nucleotide adenylyltransferase 3): involved in, IMP PMID:31553812; IBA
- Nmrk1 (nicotinamide riboside kinase 1): involved in, IGI with Nmrk2 PMID:34403688; IGI with Nampt PMID:34403688; IEA
- Nmrk2 (nicotinamide riboside kinase 2): involved in, IGI with Nampt PMID:34403688; IGI with Nmrk1 PMID:34403688; IEA
- Pnp (purine-nucleoside phosphorylase): involved in, IBA
- Slc25a51 (solute carrier family 25, member 51): involved in, IMP PMID:32906142
